Organism: Homo sapiens
Source: GenCC gene-disease validity submissions

Genes (1):
- ANTXR2 (ANTXR cell adhesion molecule 2): supportive (autosomal recessive, Orphanet) PMID:14508707

Disease: infantile systemic hyalinosis
Identifier: MONDO:0016331
